# Ehlers-Danlos syndrome

Organism: Rattus norvegicus
Source: Alliance of Genome Resources disease annotations
Evidence codes: IEA electronic annotation

A collagen disease that is characterized by extremely flexible joints, elastic skin, and excessive bruising caused by a heritable defect in collagen synthesis, which leads to marked healing difficulties. EDS has five cardinal signs, which may be present to some degree in all of the subtypes. These five cardinal signs are skin fragility, blood vessel fragility, skin hyperelasticity, joint hypermobility, and characteristic subcutaneous nodules.

Associated genes (15):
- Adamts2 (ADAM metallopeptidase with thrombospondin type 1 motif, 2): implicated via orthology, IEA based on ADAMTS2 (Hsa)
- B3galt6 (Beta-1,3-galactosyltransferase 6): implicated via orthology, IEA based on b3galt6 (Dre)
- B4galt7 (beta-1,4-galactosyltransferase 7): implicated via orthology, IEA based on B4GALT7 (Hsa); IEA based on b4galt7 (Dre), sqv-3 (Cel)
- Col1a1 (collagen type I alpha 1 chain): implicated via orthology, IEA based on Col1a1 (Mmu)
- Col1a2 (collagen type I alpha 2 chain): implicated via orthology, IEA based on COL1A2 (Hsa), col1a2 (Dre)
- Col3a1 (collagen type III alpha 1 chain): implicated via orthology, IEA based on COL3A1 (Hsa)
- Col5a1 (collagen type V alpha 1 chain): implicated via orthology, IEA based on COL5A1 (Hsa)
- Col5a2 (collagen type V alpha 2 chain): implicated via orthology, IEA based on COL5A2 (Hsa)
- Dcn (decorin): implicated via orthology, IEA based on Dcn (Mmu)
- Lox (lysyl oxidase): implicated via orthology, IEA based on LOX (Hsa)
- Plod1 (procollagen-lysine, 2-oxoglutarate 5-dioxygenase 1): implicated via orthology, IEA based on Plod1 (Mmu)
- Slc39a13 (solute carrier family 39 member 13): implicated via orthology, IEA based on SLC39A13 (Hsa)
- Tgfb1 (transforming growth factor, beta 1): marker via orthology, IEA based on TGFB1 (Hsa)
- Thbs2 (thrombospondin 2): implicated via orthology, IEA based on THBS2 (Hsa)
- Tnxb (tenascin XB): implicated via orthology, IEA based on TNXB (Hsa)

Further genes annotated to more specific terms (12):
- Aebp1 (AE binding protein 1)
- Atp7a (ATPase copper transporting alpha)
- Atp7b (ATPase copper transporting beta)
- C1r (complement C1r)
- C1s (complement C1s)
- Chst14 (carbohydrate sulfotransferase 14)
- Dse (dermatan sulfate epimerase)
- Fkbp14 (FKBP prolyl isomerase 14)
- Flna (filamin A)
- Lum (lumican)
- Prdm5 (PR/SET domain 5)
- Zfp469 (zinc finger protein 469)

Identifier: DOID:13359
Synonyms: cutis elastica; cutis hyperelastica; Ehlers Danlos Disease; elastic skin
Parent terms: is a syndrome; is a vascular hemostatic disease; is a collagen disease; is a Skin Abnormalities; is a Genetic Skin Diseases
Child terms with annotated genes: Ehlers-Danlos syndrome spondylodysplastic type 2 (1); Ehlers-Danlos syndrome classic type 2 (1); Ehlers-Danlos syndrome cardiac valvular type (1); Ehlers-Danlos syndrome classic-like 1 (1); Ehlers-Danlos syndrome classic-like 2 (1); Ehlers-Danlos syndrome kyphoscoliotic type 1 (1); Ehlers-Danlos syndrome kyphoscoliotic type 2 (1); Ehlers-Danlos syndrome musculocontractural type 1 (1); Ehlers-Danlos syndrome musculocontractural type 2 (1); Ehlers-Danlos syndrome spondylodysplastic type 1 (1); Ehlers-Danlos syndrome spondylodysplastic type 3 (1); Ehlers-Danlos syndrome periodontal type 1 (1); Ehlers-Danlos syndrome periodontal type 2 (1); occipital horn syndrome (2); X-linked cardiac valvular dysplasia (1); Ehlers-Danlos syndrome classic type 1 (3); Ehlers-Danlos syndrome hypermobility type (1); Ehlers-Danlos Syndrome Type 4 (1); Ehlers-Danlos Syndrome Type 7 (3); Brittle Cornea Syndrome (2)
